Organism: Mus musculus
Source: Enrichr library MGI Mammalian Phenotype Level 4 2024
Set type: genes associated with a phenotype
Resource: http://www.informatics.jax.org/

Genes (51):
Rapgef2, Ncoa6, Sp1, THUMPD3-AS1, Son, Pknox1, Irf2bp2, Nprl2, Zfpm1, Asxl1, Dhfr, Lrfn2, Dkc1, Cd34, Arhgap21, Ptpn2, Nmnat3, Nr3c1, Senp1, Chd2, Ercc1, Tfrc, Rnh1, Lif, Myc,
Slc20a1, Il13ra2, Il6st, Runx1, Arid3a, Gata1, Brd1, Eif2ak2, Dyrk3, Lig1, Ifng, Cbfa2t3, Ifnb1, Picalm, Rcor1, Fzr1, Ikzf1, Lhx2, Dcc, Gata2, Trp53, Ufl1, Tmod3, Kat6a, Ddrgk1,
Myb

Set: Decreased Erythroid Progenitor Cell Number MP:0008973
